Boiga irregularis: curated Gene Ontology annotations
Source: UniProt-GOA
Evidence codes: IDA direct assay; ISS sequence or structural similarity

protein maturation (biological process, GO:0051604)
- QPCT (Glutaminyl-peptide cyclotransferase): involved in, ISS

venom-mediated paralysis (biological process, GO:0044616)
- A0S865 (Irditoxin subunit B): involved in, IDA in interaction with taxon 47727 PMID:18952712

acetylcholine receptor inhibitor activity (molecular function, GO:0030550)
- A0S864 (Irditoxin subunit A): enables, IDA PMID:18952712
- A0S865: enables, IDA PMID:18952712

glutaminyl-peptide cyclotransferase activity (molecular function, GO:0016603)
- QPCT: enables, ISS

toxin activity (molecular function, GO:0090729)
- A0S864: enables, IDA PMID:18952712
- A0S865: enables, IDA PMID:18952712

zinc ion binding (molecular function, GO:0008270)
- QPCT: enables, ISS

extracellular region (cellular component, GO:0005576)
- A0S864: located in, IDA PMID:18952712
- A0S865: located in, IDA PMID:18952712
